Therapeutic Target Database, literature-reported target

Drugs by highest clinical status
Investigative: ISIS 112690; Ethyl 7-hydroxy-2-oxo-2H-chromene-3-carboxylate (inhibitor); ISIS 112724; 3-benzyl-6-methylbenzo[d]oxazol-2(3H)-one (inhibitor); 2-(4-hydroxystyryl)quinolin-8-ol (inhibitor); 7-hydroxy-3-phenyl-2H-chromen-2-one (inhibitor); 6-phenylpyridazin-3-yl thiophene-2-carboxylate (inhibitor); 3-benzyl-5-fluorobenzo[d]oxazol-2(3H)-one (inhibitor); ISIS 112696; 4-((pyridin-4-ylthio)methyl)benzene-1,2-diol (inhibitor); 3-acetyl-7-hydroxy-2H-chromen-2-one (inhibitor); N-(2-bromobenzoyloxy)-4-chlorobenzamide (inhibitor); ISIS 112592; 3,3,3-tris(4-chlorophenyl)propanoic acid (inhibitor); 4-(4-benzyl-1H-1,2,3-triazol-1-yl)phenol (inhibitor); ISIS 112699; S-benzo[d]oxazol-2-yl O-butyl carbonothioate (inhibitor); ISIS 112590; 1-(2-chlorophenyl)-3-(pyridin-2-yl)thiourea (inhibitor); ISIS 112711; 3-(1H-pyrazol-3-yl)benzoic acid (inhibitor); 3-benzyl-5-methylbenzo[d]oxazol-2(3H)-one (inhibitor); ISIS 112580; 4-iodo-6-phenylpyrimidine (inhibitor); ISIS 112599; ISIS 112694; Benzofuran-2-yl(indolin-1-yl)methanone (inhibitor); 1-phenyl-3-(1,3,4-thiadiazol-2-yl)thiourea (inhibitor)

Function: Involved in the innate immune response to bacterial pathogens. The expression of MIF at sites of inflammation suggests a role as mediator in regulating the function of macrophages in host defense. Counteracts the anti-inflammatory activity of glucocorticoids. Has phenylpyruvate tautomerase and dopachrome tautomerase activity (in vitro), but the physiological substrate is not known. It is not clear whether the tautomerase activity has any physiological relevance, and whether it is important for cytokine activity. Pro-inflammatory cytokine.
EC number: EC 5.3.2.1
Class: mRNA target
Synonyms: Phenylpyruvate tautomerase (mRNA); MMIF (mRNA); L-dopachrome tautomerase (mRNA); L-dopachrome isomerase (mRNA); Glycosylation-inhibiting factor (mRNA); GLIF (mRNA); GIF (mRNA)
Gene: MIF
Target: MIF messenger RNA (MIF mRNA)
